Organism: Caenorhabditis elegans
Source: Alliance of Genome Resources disease annotations
Evidence codes: IEA electronic annotation

Associated genes (1):
- lin-32 (Protein lin-32): implicated via orthology, IEA based on ATOH1 (Hsa)

Disease: autosomal dominant nonsyndromic deafness 89
An autosomal dominant nonsyndromic deafness that has material basis in heterozygous mutation in the ATOH1 gene on chromosome 4q22.
Identifier: DOID:0070612
Synonyms: ATOH1-RELATED CONDITION; Deafness, autosomal dominant 89; DFNA89; HEARING LOSS, AUTOSOMAL DOMINANT 89
Parent terms: is a autosomal dominant nonsyndromic deafness
